GO term: base-excision repair
Species: Sus scrofa
Database: Gene Ontology annotations
Description: In base excision repair, an altered base is removed by a DNA glycosylase enzyme, followed by excision of the resulting sugar phosphate. The small gap left in the DNA helix is filled in by the sequential action of DNA polymerase and DNA ligase.
Identifier: GO:0006284
Synonyms: BER
Parent terms: is a DNA repair
Child terms with annotated genes: base-excision repair, AP site formation (3); base-excision repair, gap-filling (3); telomere maintenance via base-excision repair (1)
Aspect: biological process
Evidence codes: IBA biological aspect of ancestor; IEA electronic annotation

Genes annotated directly (3):
- APEX1 (apurinic/apyrimidinic endodeoxyribonuclease 1): involved in, IBA; IEA
- POLB (DNA polymerase beta): involved in, IBA; IEA
- RPA3 (replication protein A3): involved in, IBA; IEA

Genes annotated directly: involved in, IEA (15):
- DNA2 (DNA replication helicase/nuclease 2)
- FEN1 (flap structure-specific endonuclease 1)
- HMGA2 (high mobility group AT-hook 2)
- LIG1 (DNA ligase 1)
- LIG3 (DNA ligase 3)
- LIG4 (DNA ligase 4)
- NEIL2 (nei like DNA glycosylase 2)
- NTHL1 (nth like DNA glycosylase 1)
- POLG (DNA polymerase gamma, catalytic subunit)
- POLQ (DNA polymerase theta)
- RPA1 (replication protein A1)
- TDG (thymine DNA glycosylase)
- UNG (uracil DNA glycosylase)
- USP47 (ubiquitin specific peptidase 47)
- WRN (WRN RecQ like helicase)

Genes annotated directly: involved in, IEA; IBA (6):
MPG, MUTYH, NEIL3, NEIL1, SMUG1, XRCC1

Genes annotated directly: involved in, IBA (15):
- A0A5G2QVR3
- A0A8W4FHZ5
- APEX2 (apurinic/apyrimidinic endodeoxyribonuclease 2)
- A0A5G2QJ65
- A0A5G2R5Q3
- A0A8W4FNM0
- A0A5G2QRS4
- A0A8W4FAP3
- A0A5G2R788
- HUWE1 (HECT, UBA and WWE domain containing E3 ubiquitin protein ligase 1)
- PNKP (polynucleotide kinase 3'-phosphatase)
- A0A5G2RD02
- XPA (XPA, DNA damage recognition and repair factor)
- A0A8W4F6J9
- A0A8W4FDG2

Further genes annotated to more specific terms (3):
- POLD1 (DNA polymerase delta 1, catalytic subunit)
- POLE (DNA polymerase epsilon, catalytic subunit)
- POLL (DNA polymerase lambda)
